# sarcoplasmic reticulum

Organism: Drosophila melanogaster
Source: FlyBase phenotype annotations (phenotypic class, or the anatomical structure affected)

Genes whose perturbation gives this phenotype (2):
- tw (twisted): tw<unspecified> PMID:20644630
- up (upheld): up<Act88F.PM> PMID:15469415
